Organism: Mus musculus
Source: Alliance of Genome Resources curated wild-type expression
Aspect: anatomical structure

Genes expressed here (12):
- Art5 (ADP-ribosyltransferase 5): (TS23, RNA in situ) PMID:21267068
- Bcor (BCL6 interacting corepressor): (TS23, RNA in situ) PMID:17344103
- Fgf6 (fibroblast growth factor 6): (TS24, RNA in situ) PMID:22328578
- Fgfr4 (fibroblast growth factor receptor 4): (TS24, RNA in situ) PMID:22328578
- Mc1r (melanocortin 1 receptor): (TS25, RNA in situ) PMID:29316344
- Msc (musculin): (TS22, RNA in situ) PMID:32193486
- Msx1 (msh homeobox 1): (TS22, RNA in situ) PMID:1680043
- Pitx2 (paired-like homeodomain transcription factor 2): (TS22, knock-in reporter) PMID:17166778; (TS28, knock-in reporter) PMID:17166778
- Pygm (muscle glycogen phosphorylase): (TS23, RNA in situ) PMID:21267068
- Spry1 (sprouty RTK signaling antagonist 1): (TS24, RNA in situ) PMID:22328578
- Spry2 (sprouty RTK signaling antagonist 2): (TS24, RNA in situ) PMID:22328578
- Spry4 (sprouty RTK signaling antagonist 4): (TS24, RNA in situ) PMID:22328578

Structure: temporalis
Identifier: EMAPA:25138
Parent terms: is a facial muscle; is a skeletal muscle; is a masticatory muscle
